Organism: Homo sapiens
Source: CellMarker 2.0
Tissue: Peripheral blood
Condition: Pancreatic Cancer

Marker genes (2):
- CA199: experiment (PMID 33742084)
- CEACAM5 (CEA cell adhesion molecule 5): reported as CEA; experiment (PMID 33742084)

Cell type: Cancer cell, Peripheral blood, Pancreatic Cancer
Cell Ontology: CL:0001064
Papers: Circulating stromal cells in resectable pancreatic cancer correlates to pathological stage and predicts for poor clinical outcomes. NPJ precision oncology 2021 (PMID 33742084)
